Relations of Homo sapiens LONRF3 in curated interaction databases, through Pathway Commons

LONRF3 interacts with AGO3 (IntAct/BioGRID) [PMID 26186194, 28514442, 33961781]; APBB1 (IntAct) [PMID 24284412]; APEX1 (BioGRID) [PMID 28986522]; APPBP2 (IntAct/BioGRID) [PMID 25416956]; BAX (BioGRID) [PMID 31536960]; CTAG1A (IntAct/BioGRID) [PMID 32296183]; CTAG1B (IntAct/BioGRID) [PMID 32296183]; CUL7 (BioGRID) [PMID 31343991]; CYSRT1 (IntAct/BioGRID) [PMID 32296183]; DES (IntAct/BioGRID) [PMID 32296183]; DMD (IntAct/BioGRID) [PMID 28514442, 33961781]; ENO1 (IntAct/BioGRID) [PMID 23414517]; NOTCH2NLA (IntAct/BioGRID) [PMID 25416956]; PHB1 (IntAct/BioGRID) [PMID 20195357]; PRDM11 (BioGRID) [PMID 33961781]; RFPL4B (IntAct/BioGRID) [PMID 26186194, 28514442, 33961781]; SMURF1 (BIND/HPRD) [PMID 15761153]; TRAF2 (IntAct) [PMID 32296183]; VIRMA (BioGRID) [PMID 29507755]; ZMYND8 (BioGRID) [PMID 31753913]; ZRANB1 (BioGRID) [PMID 35944360].